Gene list: Regulation of Cell Cycle Phase Transition (GO:1901987)
Species: Homo sapiens
Database: Enrichr library GO Biological Process 2026
Set type: genes annotated to a Gene Ontology biological process
Resource: http://www.geneontology.org/

Genes (40):
AMBRA1, APBB2, ATP2B4, CCNQ, CDK10, CDK14, CDK15, CDK16, CDK17, CDK18, CDK5, CDKN1A, CDKN1B, CUL4A, CUL4B, DBF4, DBF4B, DDB1, DTL, ERCC2, ERCC3, FBXW7, ING4, MLF1, MN1,
NEK10, NEK11, PLK1, RASSF1, RBX1, SIX3, TAF1, TCIM, TFAP4, TP53, TRIM39, UBD, USP50, XPC, ZNF16
